Organism: Homo sapiens
Source: MSigDB 2026.2.Hs, GO biological process

Members (49):
- BAG6 (BAG cochaperone 6)
- BHLHE40-AS1 (BHLHE40 antisense RNA 1)
- CHMP4A (charged multivesicular body protein 4A)
- CHMP4B (charged multivesicular body protein 4B)
- EDEM1 (ER degradation enhancing alpha-mannosidase like protein 1)
- ENSG00000283175
- GET4 (guided entry of tail-anchored proteins factor 4)
- GJD2-DT (GJD2 divergent transcript)
- HERPUD1 (homocysteine inducible ER protein with ubiquitin like domain 1)
- HSPA5 (heat shock protein family A (Hsp70) member 5)
- MAN1A1 (mannosidase alpha class 1A member 1)
- RAB10 (RAB10, member RAS oncogene family)
- RAB3GAP1 (RAB3 GTPase activating protein catalytic subunit 1)
- RAB3GAP2 (RAB3 GTPase activating non-catalytic protein subunit 2)
- RN7SL1 (RNA component of signal recognition particle 7SL1)
- RN7SL2 (RNA component of signal recognition particle 7SL2)
- RN7SL3 (RNA component of signal recognition particle 7SL3)
- SEC61A1 (SEC61 translocon subunit alpha 1)
- SEC61A2 (SEC61 translocon subunit alpha 2)
- SEC61B (SEC61 translocon subunit beta)
- SEC61G (SEC61 translocon subunit gamma)
- SEC62 (SEC62 preprotein translocation factor)
- SEC63 (SEC63 protein translocation regulator)
- SGTA (small glutamine rich tetratricopeptide repeat co-chaperone alpha)
- SGTB (small glutamine rich tetratricopeptide repeat co-chaperone beta)
- SNAP25-AS1 (SNAP25 antisense RNA 1)
- SPCS1 (signal peptidase complex subunit 1)
- SPCS2 (signal peptidase complex subunit 2)
- SPCS3 (signal peptidase complex subunit 3)
- SRP14 (signal recognition particle 14)
- SRP19 (signal recognition particle 19)
- SRP54 (signal recognition particle 54)
- SRP68 (signal recognition particle 68)
- SRP72 (signal recognition particle 72)
- SRP9 (signal recognition particle 9)
- SRPRA (SRP receptor subunit alpha)
- SRPRB (SRP receptor subunit beta)
- SSR1 (signal sequence receptor subunit 1)
- SSR2 (signal sequence receptor subunit 2)
- SSR3 (signal sequence receptor subunit 3)
- SSR4 (signal sequence receptor subunit 4)
- TRAM1 (translocation associated membrane protein 1)
- TRAM1L1 (translocation associated membrane protein 1 like 1)
- TRAM2 (translocation associated membrane protein 2)
- TTC9-DT (TTC9 divergent transcript)
- UBL4A (ubiquitin like 4A)
- VPS54 (VPS54 subunit of GARP complex)
- ZFAND2A (zinc finger AN1-type containing 2A)
- ZFAND2B (zinc finger AN1-type containing 2B)

Gene list: GOBP_ESTABLISHMENT_OF_PROTEIN_LOCALIZATION_TO_ENDOPLASMIC_RETICULUM
establishment of protein localization to endoplasmic reticulum
Exact source: GO:0072599
